Organism: Candida dubliniensis CD36
Source: Gene Ontology annotations
Aspect: biological process
Evidence codes: IEA electronic annotation

Genes annotated directly (1):
- CD36_63930 (uncharacterized protein): acts upstream of or within, IEA

Further genes annotated to more specific terms (1):
- ATP2 (F1F0 ATP synthase subunit beta)

GO term: proton motive force-driven ATP synthesis
The chemical reactions and pathways resulting in the formation of ATP driven by transport of protons across a membrane to generate an electrochemical gradient (proton-motive force).
Identifier: GO:0015986
Parent terms: is a ATP biosynthetic process
Child terms with annotated genes: proton motive force-driven mitochondrial ATP synthesis (1)
